GO term: regulation of signal transduction by p53 class mediator
Species: Rattus norvegicus
Database: Gene Ontology annotations
Description: Any process that modulates the frequency, rate or extent of signal transduction by p53 class mediator.
Identifier: GO:1901796
Parent terms: is a regulation of intracellular signal transduction
Regulates: regulates signal transduction by p53 class mediator
Child terms with annotated genes: regulation of DNA damage response, signal transduction by p53 class mediator (38); negative regulation of signal transduction by p53 class mediator (43); positive regulation of signal transduction by p53 class mediator (46); regulation of intrinsic apoptotic signaling pathway by p53 class mediator (41)
Aspect: biological process
Evidence codes: IEA electronic annotation; ISO sequence orthology; ISS sequence or structural similarity

Genes annotated directly (5):
- Mlf1 (myeloid leukemia factor 1): acts upstream of positive effect, ISO
- Rpf2 (ribosome production factor 2 homolog): involved in, ISO
- Rpl11 (ribosomal protein L11): involved in, ISO
- Rpl5 (ribosomal protein L5): involved in, ISO
- Rrs1 (regulator of ribosome synthesis 1): involved in, ISS; ISO

Genes annotated directly: involved in, IEA; ISO (4):
Bop1, Nop2, Nop53, Pak1ip1

Genes annotated directly: acts upstream of or within, ISO (4):
- Hipk4 (homeodomain interacting protein kinase 4)
- Kdm8 (lysine demethylase 8)
- Prmt6 (protein arginine methyltransferase 6)
- Trim24 (tripartite motif-containing 24)

Further genes annotated to more specific terms (96):
- Ppef1 (protein phosphatase with EF-hand domain 1)
- Rrn3 (RNA polymerase I transcription factor RRN3)
- Snai1 (snail family transcriptional repressor 1)
- Steap3 (STEAP3 metalloreductase)
- Npm1 (nucleophosmin 1)
- Mir186 (microRNA 186)
- Snai2 (snail family transcriptional repressor 2)
- Rad54b (RAD54 homolog B)
- Pml (PML nuclear body scaffold)
- Kdm1a (lysine demethylase 1A)
- Triap1 (TP53 regulated inhibitor of apoptosis 1)
- Tp53 (tumor protein p53)
- Ankrd2 (ankyrin repeat domain 2)
- Rps15 (ribosomal protein S15)
- Sox4 (SRY-box transcription factor 4)
- Mlxipl (MLX interacting protein-like)
- Chd5 (chromodomain helicase DNA binding protein 5)
- Pttg1ip (PTTG1 interacting protein)
- Eef1e1 (eukaryotic translation elongation factor 1 epsilon 1)
- Marchf7 (membrane associated ring-CH-type finger 7)
- Ell3 (elongation factor for RNA polymerase II 3)
- Aars1 (alanyl-tRNA synthetase 1)
- Zfp385a (zinc finger protein 385A)
- Armc10 (armadillo repeat containing 10)
- Spred2 (sprouty-related, EVH1 domain containing 2)
- Bcl2l12 (Bcl2 like 12)
- Tp53bp1 (tumor protein p53 binding protein 1)
- Mdm2 (MDM2 proto-oncogene)
- Rrm2b (ribonucleotide reductase regulatory TP53 inducible subunit M2B)
- LOC120097744 (60S ribosomal protein L37-like)
- Hapstr1 (HUWE1 associated protein modifying stress responses)
- Pcbp4 (poly(rC) binding protein 4)
- Spred1 (sprouty-related, EVH1 domain containing 1)
- Cd74 (CD74 molecule)
- Ppp1r15a (protein phosphatase 1, regulatory subunit 15A)
- Eif5a (eukaryotic translation initiation factor 5A)
- Cd44 (CD44 molecule)
- Kat5 (lysine acetyltransferase 5)
- Mir21 (microRNA 21)
- Mif (macrophage migration inhibitory factor)
- Taf3 (TATA-box binding protein associated factor 3)
- Twist1 (twist family bHLH transcription factor 1)
- Sh3glb1 (SH3 domain -containing GRB2-like endophilin B1)
- Atad5 (ATPase family, AAA domain containing 5)
- Smarca4 (SWI/SNF related BAF chromatin remodeling complex subunit ATPase 4)
- Rffl (ring finger and FYVE-like domain containing E3 ubiquitin protein ligase)
- Rpl37l1 (ribosomal protein L37-like 1)
- Rps7 (ribosomal protein S7)
- Tp73 (tumor protein p73)
- Sirt1 (sirtuin 1)
- Bdkrb2 (bradykinin receptor B2)
- Rpl37l4 (ribosomal protein L37 like 4)
- Pdcd5 (programmed cell death 5)
- Atm (ATM serine/threonine kinase)
- Myc (MYC proto-oncogene, bHLH transcription factor)
- Hexim1 (HEXIM P-TEFb complex subunit 1)
- Psmd10 (proteasome 26S subunit, non-ATPase 10)
- Prkn (parkin RBR E3 ubiquitin protein ligase)
- Ankrd1 (ankyrin repeat domain 1)
- Rpl37 (ribosomal protein L37)
- Morn3 (MORN repeat containing 3)
- Hic1 (HIC ZBTB transcriptional repressor 1)
- Ubb (ubiquitin B)
- Mdm4 (MDM4 regulator of p53)
- Dyrk3 (dual specificity tyrosine phosphorylation regulated kinase 3)
- Pmaip1 (phorbol-12-myristate-13-acetate-induced protein 1)
- Knl1 (kinetochore scaffold 1)
- Rpl26 (ribosomal protein L26)
- Dyrk1a (dual specificity tyrosine phosphorylation regulated kinase 1A)
- Hnrnpk (heterogeneous nuclear ribonucleoprotein K)
- Muc1 (mucin 1, cell surface associated)
- Senp2 (SUMO specific peptidase 2)
- Cops3 (COP9 signalosome subunit 3)
- Ing4 (inhibitor of growth family, member 4)
- Cdkn2a (cyclin-dependent kinase inhibitor 2A)
- Fam193a (family with sequence similarity 193, member A)
- Znhit1 (zinc finger, HIT-type containing 1)
- Smyd2 (SET and MYND domain containing 2)
- Zmpste24 (zinc metallopeptidase STE24)
- Usp15 (ubiquitin specific peptidase 15)
- Cep63 (centrosomal protein 63)
- Tifab (TIFA inhibitor)
- Atr (ATR checkpoint kinase)
- Msx1 (msh homeobox 1)
- Rpl37l2 (ribosomal protein L37 like 2)
- Rpl23 (ribosomal protein L23)
- Rnf34 (ring finger protein 34)
- Csnk2a1 (casein kinase 2 alpha 1)
- Pdcd5l1 (programmed cell death 5 like 1)
- Ddx5 (DEAD-box helicase 5)
- Kmt5a (lysine methyltransferase 5A)
- Taf1 (TATA-box binding protein associated factor 1)
- Cdk5rap3 (CDK5 regulatory subunit associated protein 3)
- Rps20 (ribosomal protein S20)
- Dvl2 (dishevelled segment polarity protein 2)
- Pla2r1 (phospholipase A2 receptor 1)
